microRNA: cfa-miR-495
Species: Canis lupus familiaris
Database: miRDB v6.0
Method: targets predicted by MirTarget, scored from 50 to 100; a score above 80 is most likely real

Predicted targets, score 80 to 90 (159):
ABHD13, ABHD2, AHCYL2, ATRN, BCAP29, BICC1, BLTP3B, BNC1, BNIP2, BTF3L4, CADM2, CAMK2G, CAPS2, CASC3, CCDC62, CD55, CDH1, CDH20, CDK1, CHD6, CHIC1, CLDN16, CMKLR2, CNOT10, CNOT6,
CNTN3, CREBBP, CRHBP, CXXC4, DCAF12, DDHD2, DLA-DQA1, DMRT1, DORIP1, EIF3B, ERG, ESF1, ETS1, EVC2, EVI5, FABP4, FAM114A2, FBXO30, FEZ2, FGF14, FILIP1, FKBP5, FSD1L, GAL3ST3, GOLGA7,
GPR158, GRIA3, GSK3B, HIPK1, IRAG2, IRAK1BP1, IRS1, JDP2, KCNS2, KCTD16, KDM2A, KDM2B, KIAA1191, KLHL28, LOC484897, LOC608913, LOC611401, LZIC, MAP3K4, MAPK10, MBNL3, MGAT2, MIDN, NAALADL2, NAB2,
NAPB, NFXL1, NOTCH2, NSG2, OSBPL8, OTULIN, PANK1, PAQR9, PARP11, PDE4D, PHF13, PHF21A, PLLP, PORCN, POU2F1, PPM1K, PPP6C, PRELID3B, PRKAA2, PSME3, PTPN21, QSER1, RAG2, RANBP1, RBM27,
RBM4B, RBM8A, RHOBTB1, RIF1, RNMT, ROBO1, ROCK1, RRS1, RUBCNL, SAMD4A, SATB2, SEC22A, SEL1L, SH3BGRL2, SLC16A1, SLC16A6, SMC6, SMIM13, SREK1, SRSF6, STEAP4, STX17, SULT1C4, SUZ12, SYAP1,
SZRD1, TANK, TBC1D8B, TCEA1, TESMIN, TGFB2, TGFBR3, THBS2, THEMIS2, THSD7A, TIAL1, TM7SF3, TM9SF2, TMED7, TMED9, TMEM106B, TMEM39B, TP53INP1, TRAPPC14, UBE4A, UGCG, USP32, VAMP3, VEZF1, VGLL3,
VGLL4, VPS26A, WNK1, WSB1, ZBTB43, ZNF362, ZNF503, ZNF518A, ZNF518B

Predicted targets, score 90 to 100 (136):
- ADAMTS5 (ADAM metallopeptidase with thrombospondin type 1 motif 5)
- APOLD1 (apolipoprotein L domain containing 1)
- ARPC1A (actin related protein 2/3 complex subunit 1A)
- ARRDC3 (arrestin domain containing 3)
- ASB5 (ankyrin repeat and SOCS box containing 5)
- ASB7 (ankyrin repeat and SOCS box containing 7)
- ATL2 (atlastin GTPase 2)
- BCLAF1 (BCL2 associated transcription factor 1)
- BRWD3 (bromodomain and WD repeat domain containing 3)
- CBLN2 (cerebellin 2 precursor)
- CCND2 (cyclin D2)
- CD44 (CD44 molecule)
- CDK16 (cyclin dependent kinase 16)
- CELF1 (CUGBP Elav-like family member 1)
- CEP170 (centrosomal protein 170)
- CHSY3 (chondroitin sulfate synthase 3)
- CLOCK (clock circadian regulator)
- CNBP (CCHC-type zinc finger nucleic acid binding protein)
- CSF2RB (colony stimulating factor 2 receptor subunit beta)
- CWC27 (CWC27 spliceosome associated cyclophilin)
- CYLD (CYLD lysine 63 deubiquitinase)
- CYP26B1 (cytochrome P450 family 26 subfamily B member 1)
- DDX3X (DEAD-box helicase 3 X-linked)
- DNAJC6 (DnaJ heat shock protein family (Hsp40) member C6)
- DPP8 (dipeptidyl peptidase 8)
- DUSP6 (dual specificity phosphatase 6)
- EHF (ETS homologous factor)
- EPHA7 (EPH receptor A7)
- ETFBKMT (electron transfer flavoprotein subunit beta lysine methyltransferase)
- FGD6 (FYVE, RhoGEF and PH domain containing 6)
- FLT4 (fms related receptor tyrosine kinase 4)
- FOXO3 (forkhead box O3)
- GFI1 (growth factor independent 1 transcriptional repressor)
- GNG10 (G protein subunit gamma 10)
- GOLGA3 (golgin A3)
- GOSR2 (golgi SNAP receptor complex member 2)
- GPM6A (glycoprotein M6A)
- H2BC4 (H2B clustered histone 4)
- HBEGF (heparin binding EGF like growth factor)
- HMGCLL1 (3-hydroxy-3-methylglutaryl-CoA lyase like 1)
- HSDL2 (hydroxysteroid dehydrogenase like 2)
- HSPA5 (heat shock protein family A (Hsp70) member 5)
- IAPP (islet amyloid polypeptide)
- IKZF2 (IKAROS family zinc finger 2)
- IRF9 (interferon regulatory factor 9)
- ITPRIPL2 (ITPRIP like 2)
- JAG1 (jagged canonical Notch ligand 1)
- KCNH5 (potassium voltage-gated channel subfamily H member 5)
- KCNJ16 (potassium inwardly rectifying channel subfamily J member 16)
- KLF3 (KLF transcription factor 3)
- KLF5 (KLF transcription factor 5)
- LARGE1 (LARGE xylosyl- and glucuronyltransferase 1)
- LOC487977 (cell surface glycoprotein CD200 receptor 1)
- LOC610578 (up-regulator of cell proliferation)
- LOC611908 (phosphorylated adapter RNA export protein-like)
- LPP (LIM domain containing preferred translocation partner in lipoma)
- LRFN5 (leucine rich repeat and fibronectin type III domain containing 5)
- LRRC36 (leucine rich repeat containing 36)
- LRRTM4 (leucine rich repeat transmembrane neuronal 4)
- LSM14A (LSM14A mRNA processing body assembly factor)
- LUC7L3 (LUC7 like 3 pre-mRNA splicing factor)
- MAP3K1 (mitogen-activated protein kinase kinase kinase 1)
- MB21D2 (Mab-21 domain containing 2)
- MFAP3L (microfibril associated protein 3 like)
- MFHAS1 (multifunctional ROCO family signaling regulator 1)
- MIB1 (MIB E3 ubiquitin protein ligase 1)
- MTF2 (metal response element binding transcription factor 2)
- MYBL1 (MYB proto-oncogene like 1)
- MYT1L (myelin transcription factor 1 like)
- NFAT5 (nuclear factor of activated T cells 5)
- NFIC (nuclear factor I C)
- NPC1 (NPC intracellular cholesterol transporter 1)
- NUFIP2 (nuclear FMR1 interacting protein 2)
- P4HA2 (prolyl 4-hydroxylase subunit alpha 2)
- PABPC5 (poly(A) binding protein cytoplasmic 5)
- PBRM1 (polybromo 1)
- PCDH9 (protocadherin 9)
- PER2 (period circadian regulator 2)
- PHF6 (PHD finger protein 6)
- PIAS4 (protein inhibitor of activated STAT 4)
- PIK3AP1 (phosphoinositide-3-kinase adaptor protein 1)
- PIKFYVE (phosphoinositide kinase, FYVE-type zinc finger containing)
- PKDREJ (polycystin family receptor for egg jelly)
- PLCL1 (phospholipase C like 1 (inactive))
- PLIN2 (perilipin 2)
- PPM1L (protein phosphatase, Mg2+/Mn2+ dependent 1L)
- PPP4C (protein phosphatase 4 catalytic subunit)
- PRKD3 (protein kinase D3)
- PRPS2 (phosphoribosyl pyrophosphate synthetase 2)
- PRRC2C (proline rich coiled-coil 2C)
- PRSS23 (serine protease 23)
- PRSS44 (serine protease 44)
- PTAR1 (protein prenyltransferase alpha subunit repeat containing 1)
- PTPN13 (protein tyrosine phosphatase non-receptor type 13)
- RAP2A (RAP2A, member of RAS oncogene family)
- RBM46 (RNA binding motif protein 46)
- RBPJ (recombination signal binding protein for immunoglobulin kappa J region)
- REV1 (REV1 DNA directed polymerase)
- RLF (RLF zinc finger)
- RORB (RAR related orphan receptor B)
- RPRD2 (regulation of nuclear pre-mRNA domain containing 2)
- RUNX1T1 (RUNX1 partner transcriptional co-repressor 1)
- SCAI (suppressor of cancer cell invasion)
- SCML1 (Scm polycomb group protein like 1)
- SELENOI (selenoprotein I)
- SEPTIN7 (septin 7)
- SESN3 (sestrin 3)
- SHROOM2 (shroom family member 2)
- SHTN1 (shootin 1)
- SKI (SKI proto-oncogene)
- SLC15A1 (solute carrier family 15 member 1)
- SLC2A2 (solute carrier family 2 member 2)
- SLK (STE20 like kinase)
- SMAD1 (SMAD family member 1)
- SMAD5 (SMAD family member 5)
- SNRPB (small nuclear ribonucleoprotein polypeptides B and B1)
- SPINT2 (serine peptidase inhibitor, Kunitz type 2)
- SREK1IP1 (SREK1 interacting protein 1)
- STK3 (serine/threonine kinase 3)
- TAF2 (TATA-box binding protein associated factor 2)
- TATDN1 (TatD DNase domain containing 1)
- TBL1XR1 (TBL1X/Y related 1)
- TECPR2 (tectonin beta-propeller repeat containing 2)
- THUMPD1 (THUMP domain containing 1)
- TLL2 (tolloid like 2)
- TMEM135 (transmembrane protein 135)
- TRPM7 (transient receptor potential cation channel subfamily M member 7)
- UAP1 (UDP-N-acetylglucosamine pyrophosphorylase 1)
- UBE2W (ubiquitin conjugating enzyme E2 W)
- UNC13C (unc-13 homolog C)
- ZKSCAN7 (zinc finger with KRAB and SCAN domains 7)
- ZNF317 (zinc finger protein 317)
- ZNF383 (zinc finger protein 383)
- ZNF507 (zinc finger protein 507)
- ZNF703 (zinc finger protein 703)
- ZNRF3 (zinc and ring finger 3)

Transcript models since retired from RefSeq, score 80 or more (562):
XM_005634332, XM_005630434, XM_005621403, XM_005641188, XM_005626354, XM_005621914, XM_005627994, XM_014109627, XM_014106727, XM_547336, XM_014108786, XM_005620768, XM_005625154, XM_014112812, XM_014106504, XM_014108330, XM_005634785, XM_005642296, XM_014114504, XM_005625463, XM_014121001, XM_005631031, XM_005630432, XM_014118812, XM_014111087,
XM_014121000, XM_014110811, XM_014109314, XM_014111065, XM_014106774, XM_014114023, XM_005618246, XM_005639911, XM_014108329, XM_005618901, XM_005621032, XM_014116368, XM_014111644, XM_014115178, XM_005632149, XM_005636193, XM_005620626, XM_014106440, XM_014114489, XM_014119579, XM_005625909, XM_005619569, XM_845600, XM_005634595, XM_014121056,
XM_005628562, XM_014121519, XM_845709, XM_005632023, XM_005639166, XM_014117455, XM_846336, XM_014115237, XM_014121867, XM_005628649, XM_014107016, XM_014108340, XM_005632022, XM_014110156, XM_542756, XM_014121058, XM_014119572, XM_005620624, XM_014116140, XM_005631412, XM_014117385, XM_014106734, XM_843200, XM_014117179, XM_014118624,
XM_014118897, XM_005630310, XM_005631294, XM_014118697, XM_005635291, XM_005618904, XM_014114500, XM_005641318, XM_014110721, XM_014106733, XM_014106403, XM_014108917, XM_005625596, XM_014116367, XM_005631035, XM_014107537, XM_546269, XM_014121059, XM_014108342, XM_014117134, XM_005641117, XM_005621915, XM_005630630, XM_862253, XM_005632453,
XM_014122005, XM_005621404, XM_005625568, XM_014112865, XM_014106775, XM_014111660, XM_014107125, XM_014121063, XM_005631036, XM_863466, XM_005632450, XM_014119275, XM_005621512, XM_014107988, XM_014114205, XM_014115908, XM_014121091, XM_005634593, XM_005622532, XM_014106711, XM_014120355, XM_014116684, XM_005621401, XM_005637003, XM_014111801,
XM_853562, XM_014111089, XM_005618256, XM_005628260, XM_005632922, XM_014109696, XM_005640240, XM_014118703, XM_014109753, XM_014110401, XM_005639937, XM_005621511, XM_531751, XM_014111800, XM_005615533, XM_014116104, XM_014119612, XM_005637356, XM_014111645, XM_005639819, XM_005630339, XM_014115730, XM_005620625, XM_014111662, XM_005635721,
XM_014117175, XM_014121087, XM_014107539, XM_014108337, XM_005621925, XM_005623705, XM_014121520, XM_005630088, XM_014111758, XM_014106499, XM_005629169, XM_005624945, XM_005629173, XM_014111090, XM_005623675, XM_014111805, XM_856804, XM_014116665, XM_014107540, XM_005628259, XM_014110382, XM_005628957, XM_014111319, XM_014108345, XM_014114488,
XM_005639938, XM_537186, XM_005640422, XM_005634594, XM_014111060, XM_014121050, XM_005637129, XM_014111663, XM_005640421, XM_005617401, XM_005637186, XM_014122728, XM_847252, XM_014110400, XM_846459, XM_014117238, XM_005628956, XM_014110960, XM_533279, XM_005639910, XM_005626569, XM_014109698, XM_014115244, XM_005628262, XM_014109751,
XM_014108333, XM_014111091, XM_532081, XM_014121092, XM_005618909, XM_005628337, XM_844774, XM_005621919, XM_005627920, XM_014117235, XM_014120282, XM_005632448, XM_005631384, XM_014112814, XM_014108916, XM_005615535, XM_005632441, XM_014110399, XM_538505, XM_005632442, XM_014111109, XM_005640932, XM_005630631, XM_014122570, XM_014121061,
XM_005619241, XM_014118704, XM_014109756, XM_005631032, XM_005627914, XM_005622510, XM_014117708, XM_014121086, XM_014113291, XM_014117176, XM_539154, XM_014121082, XM_014109035, XM_014118623, XM_014114899, XM_014111315, XM_014117177, XM_014118810, XM_014113611, XM_005638494, XM_014108794, XM_014115956, XM_014108090, XM_863433, XM_014108331,
XM_005630085, XM_014106498, XM_534280, XM_014108332, XM_014112837, XM_005632439, XM_005634333, XM_014122030, XM_014106404, XM_014112653, XM_014112825, XM_014118534, XM_014112488, XM_545504, XM_005634340, XM_005641189, XM_005630632, XM_014116111, XM_014116957, XM_005640246, XM_005634334, XM_014106729, XM_544814, XM_014118533, XM_005615485,
XM_014108325, XM_005636401, XM_014115714, XM_014111558, XM_014117919, XM_014117384, XM_014112262, XM_014114308, XM_014118702, XM_005622967, XM_014113612, XM_005627538, XM_005633878, XM_014106731, XM_014118600, XM_014108327, XM_005633958, XM_005637052, XM_005626399, XM_014109750, XM_014112650, XM_005635070, XM_014120356, XM_536048, XM_540138,
XM_531667, XM_005632440, XM_005640594, XM_014112871, XM_005630629, XM_005620623, XM_847581, XM_005631386, XM_005636196, XM_005638752, XM_014109033, XM_005621922, XM_005637885, XM_014115243, XM_014108790, XM_005620632, XM_014120357, XM_005632452, XM_005640265, XM_546261, XM_005617683, XM_005639941, XM_014112856, XM_014111802, XM_849125,
XM_005626285, XM_005635927, XM_014108326, XM_005631383, XM_014121284, XM_014116547, XM_014121085, XM_014106773, XM_014106900, XM_014117178, XM_005625443, XM_014117068, XM_005620630, XM_014121043, XM_848788, XM_014118701, XM_014117236, XM_014117552, XM_014106728, XM_005636574, XM_014108334, XM_005628960, XM_014109369, XM_014117180, XM_005618900,
XM_014109626, XM_005630572, XM_005618261, XM_534592, XM_014108328, XM_005627993, XM_005634339, XM_014121047, XM_543764, XM_014114105, XM_005621402, XM_005621399, XM_014121324, XM_014114207, XM_005628338, XM_005638026, XM_003432014, XM_014121869, XM_014120360, XM_005618908, XM_014111798, XM_005632449, XM_014110909, XM_005632445, XM_545282,
XM_014117240, XM_005626927, XM_005635925, XM_014117172, XM_005630214, XM_849480, XM_003639531, XM_014106503, XM_014108339, XM_005625923, XM_014106732, XM_014118700, XM_005617068, XM_014109704, XM_014118606, XM_005635783, XM_005623360, XM_014118809, XM_005631034, XM_014116546, XM_014115731, XM_014106710, XM_014121053, XM_005640796, XM_014117234,
XM_005629168, XM_005637422, XM_014120358, XM_014110380, XM_005628441, XM_005627767, XM_014111710, XM_005628168, XM_014119573, XM_014115182, XM_014119576, XM_014121202, XM_005631118, XM_014114536, XM_005626928, XM_014114203, XM_014121088, XM_014110455, XM_014117237, XM_014118698, XM_014115239, XM_005635784, XM_005636227, XM_014107538, XM_014118576,
XM_005635073, XM_005634847, XM_014112869, XM_014117181, XM_014108915, XM_014121089, XM_014110031, XM_005618245, XM_005626512, XM_014120361, XM_005630949, XM_014114535, XM_859342, XM_014116681, XM_014117171, XM_014106784, XM_014117696, XM_014117661, XM_005628258, XM_859382, XM_014114449, XM_005620767, XM_005631139, XM_005628261, XM_005640579,
XM_014109752, XM_005640241, XM_014110722, XM_014117133, XM_014118621, XM_005615534, XM_014110369, XM_014112855, XM_014117174, XM_005620631, XM_844996, XM_005628263, XM_542656, XM_005641118, XM_005617402, XM_005618257, XM_547086, XM_861842, XM_005628959, XM_014109628, XM_848537, XM_014109699, XM_005638751, XM_014108914, XM_014113922,
XM_005620078, XM_005625638, XM_005624835, XM_860551, XM_014106726, XM_005640615, XM_014109898, XM_005631033, XM_005638669, XM_005623887, XM_005632025, XM_005634660, XM_014111447, XM_014118699, XM_014108335, XM_856322, XM_014110398, XM_014119614, XM_014116657, XM_005625155, XM_014111814, XM_005631030, XM_005615532, XM_859395, XM_005639913,
XM_014114204, XM_014116683, XM_005641187, XM_005621031, XM_005636190, XM_005637041, XM_005630066, XM_014117898, XM_014112652, XM_850141, XM_014121868, XM_014121062, XM_014121055, XM_005626020, XM_005616760, XM_005632250, XM_014111661, XM_003640232, XM_544689, XM_014108918, XM_005637130, XM_014111117, XM_014115238, XM_014114493, XM_540838,
XM_005639820, XM_014108042, XM_005632151, XM_014106766, XM_014108662, XM_014122004, XM_005639821, XM_014112316, XM_547456, XM_014113707, XM_014120359, XM_005622509, XM_014114206, XM_014120759, XM_014116432, XM_014111815, XM_014121090, XM_014121354, XM_014109754, XM_014116074, XM_005620305, XM_005620629, XM_014116335, XM_014112651, XM_005627915,
XM_543825, XM_014112117, XM_005639934, XM_014112854, XM_014112911, XM_005634601, XM_005639818, XM_005625156, XM_014111107, XM_014117173, XM_846266, XM_014119613
